# nuclear polyadenylation-dependent antisense transcript catabolic process

Organism: Aspergillus nidulans FGSC A4
Source: Gene Ontology annotations
Aspect: biological process
Evidence codes: IBA biological aspect of ancestor

The chemical reactions and pathways occurring in the nucleus and resulting in the breakdown of an antisense transcript, initiated by the enzymatic addition of a sequence of adenylyl residues (polyadenylation) at the 3' end the target antisense transcript.

Genes annotated directly (1):
- ANIA_05001 (uncharacterized protein): involved in, IBA

Identifier: GO:0071040
Parent terms: is a antisense RNA transcript catabolic process
